Set: PMC8007386 F6
Species: Homo sapiens
Database: Enrichr library PFOCR Pathways 2023
Study: PMC8007386
Set type: genes read from a pathway figure of a published paper
Resource: https://pfocr.wikipathways.org/

Genes (11):
ADGRG6, ALOX5, GNAT3, IL17RB, IL25, ITPR3, PLCG2, PTGS1, PTGS2, TRIM25, TRPM5
